# decreased hematocrit

Organism: Mus musculus (genes given as human orthologs)
Source: Harmonizome dataset MPO Gene-Phenotype Associations
Set type: phenotype
Association: gene-phenotype associations from phenotyping studies of knockout mice
Measurement: association by various assays depending on phenotype

less than the average percentage of a volume of a blood sample occupied by red blood cells (Mammalian Phenotype Ontology, MP_0000208)

Genes (152):
ABCG5, ACE, ADD1, ADD2, ADGRF5, AHSP, ANK1, APC, APOE, APRT, ATF4, ATP4A, B4GALT1, BAG1, BNIP3L, BTK, CBY1, CCBE1, CD47, CD59, CEBPA, CIAPIN1, CLEC1B, COL4A1, COL4A2,
COL4A5, CRTC1, CYP1A1, CYS1, DAP, DCC, DMTN, DPY19L3, E2F4, EPB41, EPB42, EPO, EPOR, ERCC2, ERFE, EXOC6, F9, FBLN1, FBXO7, FECH, FGFRL1, FGG, FLI1, FOXP3, FRZB,
GATA1, GIMAP1-GIMAP5, GPI, GRHL3, GSTA3, HEPH, HK1, HMOX1, HPRT1, IFT20, IKZF1, IL2, IL2RA, INHBA, IREB2, ITGB3, JMJD6, KCNE2, KDM4C, KDM8, KIT, KITLG, KLF1, KMT2E, LAMA4,
LDHA, LGMN, LHX2, LIG1, MECOM, MINDY1, MIR144, MIR451A, MPL, MTUS1, MUC2, MYB, MYO1E, MYSM1, NCKAP1L, NCOR1, NFE2L1, NFE2L2, NPPA, NR1D2, OSMR, PBX1, PDGFB, PEDS1, PFKM,
PGM3, PIK3C2A, PKLR, PKNOX1, PPP1R15B, PRDX1, PRDX2, PRKAA1, PRKAB1, PRKAG1, PRKG1, PTCH2, PTGS2, PTPN2, REN, RIC1, RRM2B, SGPL1, SLC11A2, SLC20A1, SLC38A10, SLC4A1, SLC4A4, SMAP1, SNAI2,
SOCS1, SOD2, SPI1, SPP1, SPTA1, SPTB, SRSF4, STARD13, STEAP3, SYTL1, TAL1, TF, TG, TGM2, TIPARP, TMPRSS6, TNIP1, TNS2, TP53, TPI1, TPO, TSPAN33, TTC7A, USP3, XBP1,
ZC3H12A, ZFP36L2

Link: http://www.informatics.jax.org/searches/Phat.cgi?id=MP:0000208
